# IRX3 (iroquois homeobox 3)

Organism: Homo sapiens
Source: ChEA3 tissue library, skin
Content: genes co-expressed with the factor in samples of this tissue

Co-expressed genes (300):
IRX5, IL20RA, CASZ1, ZBTB7B, SPTBN2, EVPL, DEGS2, RXRA, CEBPA, HS3ST6, HIP1R, PLA2G4F, ZBTB16, FGFR3, EPN2, BICDL1, CH507-42P11.8, RAPGEFL1, TINCR, NOTCH3, TRIM35, CEBPD, TACC2, RAB40C, SLC46A2,
SACK1G, CELSR2, RP11-98L5.5, PHYHIP, THBD, LRP4, CAMSAP3, IFFO2, KLF4, ZNF750, PER1, RALBP1, CDC42BPG, ZBTB7C, FOSL2, GGT6, IMPA2, CRACDL, LAMB4, EPHB6, KY, MFSD2A, HR, TRIM29, BNIPL,
JUNB, RP11-5A19.5, PTK2B, PPP1R13L, EFNA3, PSAPL1, MYH14, BCL6, KCNK7, PARD6G, RORC, EPPK1, EPHB3, BICD2, GATA3, PDZD2, ARHGAP40, NBEAL2, ARHGEF10L, BRD1, BICDL2, CA12, PPFIA3, IL17RC, ESPN,
DUSP1, NECTIN4, IL34, RALGDS, RHOB, NKPD1, COBL, BEST2, ATP13A4, CYP4F22, TGM5, RTN4RL1, MAP3K6, SACK1C, LFNG, ETS2, TTC22, SLC49A3, HSD11B2, MYCL, PKP3, SP8, GPRIN2, TOM1L2, ATP6V1B1,
YBX3, PPL, PALMD, BSPRY, TSNARE1, PNPLA7, PDK4, TXNIP, EFS, CHP2, SH3RF2, SH3GLB2, WFDC5, TMEM184A, PTK6, ARHGEF4, NOVA2, ANKRD35, CERS3, PLEKHN1, PKP1, LTB4R2, BAIAP2, AC138647.1, DLL1,
TG, ALDH3B2, VPS51, PAK6, PIM3, HS3ST4, LCE5A, AQP3, KIFC2, CALCOCO1, FBXL16, GRHL1, JUND, FOXN1, FOXO3, PPP1R1B, RASAL1, ANO8, SPSB3, IL37, CYP26B1, S1PR5, ACAP3, ABLIM2, IL36R,
VSIG8, CTNNBIP1, HEBP2, FCGBP, IRF2BPL, DMKN, LOC440461, ANO9, DUOX1, AC007325.2, KCTD15, DACT2, KCNJ18, TMEM63C, CRACR2B, CLDN1, MBD2, H6PD, ZBTB7A, C2CD4D, JUP, NOD2, GRIFIN, SACK1F, POU3F1,
ACAD9, RHOV, CACNA1H, VIPR1, GRAMD4, RALGAPA2, KLK11, SKOR2, GCSAM, GRHL3, RNF225, ATG16L2, IL17RE, TACSTD2, NEURL1B, PLEKHG5, PPP2R2C, SLC6A2, MYC, NR1D1, MFSD6, INAVA, HOPX, FKBP5, LMNTD2,
HDAC5, LONRF1, PARD3, PLA2G4B, RP11-1212A22.1, AMN, DEGS1, RDH12, PERP, TSC22D3, GAREM1, SEPTIN5, SYTL1, CTAGE4, ASPG, SACK1H, CRY2, ARHGEF5, YPEL3, ITPRIP, KCTD1, GLTPD2, BTBD16, WNT3A, LRRC26,
PIK3C2B, MIB2, NMNAT3, IL22RA1, KIAA1671, VAV3, ASCL2, AGFG2, CLTB, C6orf132, DSC3, IRX4, SEMA3G, AADAC, POU2F3, SERPINA12, GPR157, METRNL, ULK3, D2HGDH, SNRK, GPT, TET3, ALDH3A2, CES4A,
TNS4, TOLLIP, ENSAP1, KLC3, UNC93A, STX19, GPR146, EGR3, PPP1R13B, ULK1, MUC15, SLC22A23, ANO1, ATG9B, DGAT2, CRYBG2, GRHL2, FHIP1A, SCEL, CIMAP1B, FZD10, CCDC120, GSDMA, MAML3, IL1R2,
FBRSL1, LRATD1, LY6D, ANKRD22, LCN6, DNAJA4, TRPV6, GPRC5C, ATP6V1C2, RBBP8NL, KRT10, RP11-958N24.1, EPHX2, EPS8L1, ITM2B, DCST2, SPRY1, CLUHP6, ABHD6, EGLN3, SP6, B4GALNT3, TMEM259, PIM1, LCE1C
